KEGG_MEDICUS_REFERENCE_N_GLYCAN_DEGRADATION
Homo sapiens, MSigDB 2026.2.Hs, KEGG MEDICUS pathways

Pathway Definition from KEGG: G00018 -- FUCA1 >> AGA >> ENGASE,CTBS >> NEU1 >> GLB1 >> HEXA/B >> MAN2B1 >> MANBA -> GlcNAc+Mannose. N-glycan degradation. Pathway ID: N02044. Pathway type: Reference. Pathway class: nt06551 Lysosome.

Exact source: N02044

Members (10):
- ENGASE (endo-beta-N-acetylglucosaminidase)
- MAN2B1 (mannosidase alpha class 2B member 1)
- FUCA1 (alpha-L-fucosidase 1)
- CTBS (chitobiase)
- GLB1 (galactosidase beta 1)
- AGA (aspartylglucosaminidase)
- MANBA (mannosidase beta)
- HEXA (hexosaminidase subunit alpha)
- HEXB (hexosaminidase subunit beta)
- NEU1 (neuraminidase 1)
